# transposase activity

Organism: Gallus gallus
Source: Gene Ontology annotations
Aspect: molecular function
Evidence codes: IBA biological aspect of ancestor; IEA electronic annotation

Catalysis of the transposition of transposable elements or transposons. Transposases are involved in recombination required for transposition and are site-specific for the transposon/transposable element.

Genes annotated directly (2):
- PGBD5 (piggyBac transposable element derived 5): enables, IEA; IBA
- THAP6 (THAP domain containing 6): enables, IEA

Identifier: GO:0004803
Parent terms: is a catalytic activity, acting on DNA
